# Mitochondrial small ribosomal subunit

Organism: Homo sapiens
Source: Harmonizome dataset CM4AI U2OS Cell Map Protein Localization Assemblies
Set type: biological term
Association: protein-biological term associations from integrated AP-MS interactions and IF imaging
Measurement: association by data aggregation

The smaller of the two subunits of a mitochondrial ribosome. (Gene Ontology, GO_0005763)

Genes (23):
- MRPS25 (mitochondrial ribosomal protein S25)
- MRPS23 (mitochondrial ribosomal protein S23)
- MRPS14 (mitochondrial ribosomal protein S14)
- LRP2 (LDL receptor related protein 2)
- FAM120A (family with sequence similarity 120 member A)
- DLGAP3 (DLG associated protein 3)
- MRPS15 (mitochondrial ribosomal protein S15)
- NOA1 (nitric oxide associated 1)
- MRPS11 (mitochondrial ribosomal protein S11)
- MRPS5 (mitochondrial ribosomal protein S5)
- MRPS9 (mitochondrial ribosomal protein S9)
- MRPS26 (mitochondrial ribosomal protein S26)
- GTPBP3 (GTP binding protein 3, mitochondrial)
- MRPS34 (mitochondrial ribosomal protein S34)
- MRPS2 (mitochondrial ribosomal protein S2)
- MRPS7 (mitochondrial ribosomal protein S7)
- MRPS22 (mitochondrial ribosomal protein S22)
- PSMG4 (proteasome assembly chaperone 4)
- PTCD3 (pentatricopeptide repeat domain 3)
- MRPS10 (mitochondrial ribosomal protein S10)
- MRPS18B (mitochondrial ribosomal protein S18B)
- MRPS27 (mitochondrial ribosomal protein S27)
- MRPS21 (mitochondrial ribosomal protein S21)
